response to oxygen levels (GO:0070482)
Homo sapiens, miEAA, GO Annotations indirect mature

microRNAs (13):
hsa-miR-335-5p hsa-miR-330-3p hsa-miR-186-5p hsa-miR-3614-5p hsa-miR-3917 hsa-miR-625-3p hsa-miR-412-3p hsa-miR-145-3p hsa-miR-6500-3p hsa-miR-1288-5p hsa-miR-3619-3p hsa-miR-7705 hsa-miR-6512-5p
